positive regulation of dentin-containing tooth bud formation by mesenchymal-epithelial signaling
Rattus norvegicus, Gene Ontology annotations

Any process that initiates the formation of a tooth bud by the secretion of a signal from a mesenchymal cell and its reception and subsequent change in the identity of an epithelial cell of the tooth bud.

Identifier: GO:0060640
Synonyms: positive regulation of dentine-containing tooth bud formation by mesenchymal-epithelial signalling
Parent terms: is a positive regulation of odontogenesis of dentin-containing tooth; is a mesenchymal-epithelial cell signaling
Aspect: biological process
Evidence codes: ISO sequence orthology

Genes annotated directly (1):
- Mir875 (microRNA 875): involved in, ISO
